'de novo' NAD+ biosynthetic process from L-tryptophan
Aspergillus nidulans FGSC A4, Gene Ontology annotations

The chemical reactions and pathways resulting in the formation of nicotinamide adenine dinucleotide (NAD+), beginning with the catabolism of L-tryptophan into the precursor quinolinate. NAD+ is a coenzyme that interconverts with its reduced form, NADH, in many redox and catabolic reactions.

Identifier: GO:0034354
Synonyms: 'de novo' NAD biosynthetic process from L-tryptophan
Parent terms: is a aromatic amino acid metabolic process; is a NAD+ biosynthetic process; is a indole-containing compound metabolic process; is a proteinogenic amino acid metabolic process
Aspect: biological process
Evidence codes: IEA electronic annotation

Genes annotated directly (1):
- BNA1: involved in, IEA
